Organism: Caenorhabditis elegans
Source: WormEnrichr library Anatomic Associations WormBase 2018
Set type: genes associated with an anatomical structure

Genes (13):
- cog-1 (Homeobox domain-containing protein)
- unc-9 (Innexin;Innexin unc-9)
- efn-2 (Ephrin RBD domain-containing protein)
- sox-3 (Transcription factor sox-3)
- flp-12 (FMRF-Like Peptide)
- vab-8 (Kinesin-like protein vab-8)
- lim-4 (LIM/homeobox protein lim-4)
- unc-17 (Vesicular acetylcholine transporter unc-17)
- cho-1 (High-affinity choline transporter 1)
- unc-7 (Innexin;Innexin unc-7)
- ceh-24 (Homeobox protein ceh-24)
- unc-42 (Homeobox protein unc-42)
- npr-1 (Neuropeptide receptor npr-1)

Gene list: SMBDL(WBbt:0004976)
